Relations of Homo sapiens GTSE1 in curated interaction databases, through Pathway Commons

GTSE1 interacts with AAK1 (IntAct/BioGRID) [PMID 26496610]; ACAD11 (IntAct/BioGRID) [PMID 26496610, 28514442, 33961781]; ACE2 (BioGRID) [PMID 37499664]; ACTB (IntAct/BioGRID) [PMID 26496610]; AKAP9 (BioGRID) [PMID 30217970]; ANLN (IntAct/BioGRID) [PMID 26496610]; AP1B1 (IntAct/BioGRID) [PMID 26496610]; AP1G1 (IntAct/BioGRID) [PMID 26496610]; AP1M1 (IntAct/BioGRID) [PMID 26496610]; AP1S1 (IntAct/BioGRID) [PMID 26496610]; AP2A1 (IntAct/BioGRID) [PMID 26496610]; AP2A2 (IntAct/BioGRID) [PMID 26496610]; AP2B1 (IntAct/BioGRID) [PMID 26496610]; AP2M1 (IntAct/BioGRID) [PMID 26496610]; APBA1 (BioGRID) [PMID 33961781]; ARHGAP18 (BioGRID) [PMID 35271311]; ARHGEF2 (BioGRID) [PMID 29089450]; ARX (IntAct/BioGRID) [PMID 26496610]; BARD1 (BioGRID) [PMID 22990118]; BCAR3 (BioGRID) [PMID 33961781]; BMP2K (IntAct/BioGRID) [PMID 26496610]; BOD1L1 (IntAct/BioGRID) [PMID 26496610]; BTBD3 (IntAct/BioGRID) [PMID 26496610]; C10orf88 (BioGRID) [PMID 33961781]; C6orf141 (IntAct/BioGRID) [PMID 28514442, 33961781].
GTSE1 interacts with CALU (IntAct/BioGRID) [PMID 26496610]; CAMK2A (BioGRID) [PMID 33961781]; CAMSAP2 (BioGRID) [PMID 34079125]; CAPZA2 (IntAct/BioGRID) [PMID 26496610]; CARM1 (IntAct/BioGRID) [PMID 28514442]; CASK (BioGRID) [PMID 30217970]; CAV3 (IntAct/BioGRID) [PMID 28514442, 33961781]; CCDC8 (BioGRID) [PMID 24711643]; CDC16 (IntAct/BioGRID) [PMID 28514442, 33961781]; CDC42 (IntAct/BioGRID) [PMID 26496610]; CEP170 (IntAct/BioGRID) [PMID 26638075]; CFAP184 (BioGRID) [PMID 33961781]; CLINT1 (IntAct/BioGRID) [PMID 26496610]; CLTA (IntAct/BioGRID) [PMID 26496610, 35271311]; CLTB (IntAct/BioGRID) [PMID 26496610]; CLTC (IntAct/BioGRID) [PMID 26496610, 37219487]; CLTCL1 (IntAct/BioGRID) [PMID 26496610]; CMTR1 (BioGRID) [PMID 33961781]; CNTRL (IntAct/BioGRID) [PMID 26638075]; CPSF7 (BioGRID) [PMID 34133714]; CRTC2 (IntAct/BioGRID) [PMID 26496610]; CRTC3 (IntAct/BioGRID) [PMID 26496610]; CSNK1A1 (IntAct/BioGRID) [PMID 26496610]; CSNK1E (IntAct/BioGRID) [PMID 26496610]; CTTN (BioGRID) [PMID 34133714].
GTSE1 interacts with DAB2 (IntAct/BioGRID) [PMID 26496610]; DBN1 (IntAct/BioGRID) [PMID 26496610]; DCAF7 (IntAct/BioGRID) [PMID 26496610]; DCTN1 (IntAct/BioGRID) [PMID 26638075, 34079125]; DDB2 (IntAct/BioGRID) [PMID 28514442, 33961781]; DENND1A (IntAct/BioGRID) [PMID 26496610]; DNAJB11 (IntAct/BioGRID) [PMID 26496610]; DNMBP (IntAct/BioGRID) [PMID 26496610]; DYRK2 (IntAct/BioGRID) [PMID 32707033]; EDC4 (IntAct/BioGRID) [PMID 26496610]; EGLN3 (BioGRID) [PMID 26972000]; ENTR1 (IntAct/BioGRID) [PMID 26496610]; EPN1 (IntAct/BioGRID) [PMID 26496610]; EPN2 (IntAct/BioGRID) [PMID 26496610]; EPS15 (IntAct/BioGRID) [PMID 26496610]; ERBIN (IntAct/BioGRID) [PMID 26496610]; FAM83B (IntAct/BioGRID) [PMID 26496610]; FAM83H (IntAct/BioGRID) [PMID 26496610]; FBLN5 (BioGRID) [PMID 33961781]; FCHO2 (IntAct/BioGRID) [PMID 26496610]; FHIP2B (IntAct) [PMID 34882091]; FOXJ2 (IntAct/BioGRID) [PMID 25609649]; FTL (BioGRID) [PMID 33961781]; FXR2 (BioGRID) [PMID 30217970]; GAK (IntAct/BioGRID) [PMID 26496610].
GTSE1 interacts with GAST (IntAct/BioGRID) [PMID 28514442, 33961781]; GGA1 (IntAct) [PMID 37219487]; GNAI3 (IntAct/BioGRID) [PMID 26496610]; GOLGA2 (IntAct/BioGRID) [PMID 26496610]; HERC2 (IntAct/BioGRID) [PMID 26496610]; HIP1 (IntAct/BioGRID) [PMID 26496610]; HIP1R (IntAct/BioGRID) [PMID 26496610]; HNRNPD (BioGRID) [PMID 15231747]; IGF2R (IntAct/BioGRID) [PMID 26496610, 37219487]; IL17RA (IntAct/BioGRID) [PMID 28514442]; IQGAP1 (IntAct/BioGRID) [PMID 26496610]; JUN (IntAct) [PMID 25609649]; KAT5 (BioGRID) [PMID 34133714]; KBTBD7 (IntAct/BioGRID) [PMID 28514442]; KCNE3 (BioGRID) [PMID 33961781]; KIAA0753 (IntAct/BioGRID) [PMID 24613305, 26638075]; KIDINS220 (IntAct/BioGRID) [PMID 26496610]; KIF2A (BioGRID) [PMID 34079125]; KIFAP3 (BioGRID) [PMID 30217970]; KPTN (IntAct/BioGRID) [PMID 26186194, 28514442, 33961781]; LCA5 (IntAct/BioGRID) [PMID 26638075]; LIMA1 (IntAct/BioGRID) [PMID 26496610]; LRPAP1 (BioGRID) [PMID 33961781]; LZTS2 (IntAct/BioGRID) [PMID 26496610]; MAB21L2 (IntAct/BioGRID) [PMID 30833792].
GTSE1 interacts with MAPRE1 (BioGRID) [PMID 30217970, 34079125, 35271311]; MAPRE2 (BioGRID) [PMID 30217970]; MAPRE3 (BioGRID) [PMID 30217970, 34079125]; MARF1 (IntAct/BioGRID) [PMID 26496610]; MTMR3 (BioGRID) [PMID 33961781]; MTMR4 (BioGRID) [PMID 33961781]; MVP (IntAct/BioGRID) [PMID 26496610]; MYC (BioGRID) [PMID 30415952]; MYH9 (IntAct/BioGRID) [PMID 26496610]; MYO19 (IntAct/BioGRID) [PMID 26496610]; MYO6 (IntAct/BioGRID) [PMID 26496610]; MYPN (IntAct/BioGRID) [PMID 26496610]; N4BP3 (IntAct/BioGRID) [PMID 26496610]; NBR1 (IntAct/BioGRID) [PMID 26496610]; NCAPH2 (IntAct/BioGRID) [PMID 28514442]; NDUFA9 (IntAct/BioGRID) [PMID 26496610]; NECAP1 (IntAct/BioGRID) [PMID 26496610]; NIN (BioGRID) [PMID 30217970]; NINL (IntAct/BioGRID) [PMID 26638075, 28718761]; NUMB (IntAct/BioGRID) [PMID 26496610]; NUMBL (IntAct/BioGRID) [PMID 26496610]; OCRL (IntAct/BioGRID) [PMID 25107275, 26496610]; P4HA2 (IntAct/BioGRID) [PMID 28514442]; PCDHB16 (BioGRID) [PMID 33961781]; PER1 (IntAct/BioGRID) [PMID 26496610].
GTSE1 interacts with PHETA2 (IntAct/BioGRID) [PMID 26496610]; PHF5A (BioGRID) [PMID 34133714]; PHGDH (IntAct/BioGRID) [PMID 26496610]; PHLPP1 (BioGRID) [PMID 33397691]; PICALM (IntAct/BioGRID) [PMID 26496610, 28514442, 33961781]; PIK3C2A (IntAct/BioGRID) [PMID 26496610]; PIPSL (BioGRID) [PMID 33961781]; PKP2 (IntAct/BioGRID) [PMID 26496610]; PKP3 (IntAct/BioGRID) [PMID 26496610]; PKP4 (IntAct/BioGRID) [PMID 26496610]; PLEKHA4 (BioGRID) [PMID 31091453]; PLK1 (IntAct) [PMID 20577264]; PML (BioGRID) [PMID 34795231]; PNMA2 (BioGRID) [PMID 33961781]; POC1A (IntAct/BioGRID) [PMID 26638075]; PPIE (BioGRID) [PMID 34133714]; PPP1CC (BioGRID) [PMID 30344098]; PPP1R13L (BioGRID) [PMID 33961781]; PPP1R15A (IntAct) [PMID 29109149]; PPP2R3A (IntAct/BioGRID) [PMID 28514442, 33961781]; PPP2R3B (IntAct/BioGRID) [PMID 26496610]; PRKACA (IntAct/BioGRID) [PMID 26496610]; PRPF39 (BioGRID) [PMID 34133714]; PTBP3 (IntAct) [PMID 22575643]; RAB1A (IntAct/BioGRID) [PMID 26496610].
GTSE1 interacts with RAB7A (IntAct/BioGRID) [PMID 26496610]; RALBP1 (IntAct/BioGRID) [PMID 26496610]; RBM10 (BioGRID) [PMID 30217970]; RBM14 (IntAct/BioGRID) [PMID 26496610]; RCN1 (IntAct/BioGRID) [PMID 26496610]; REPS1 (IntAct/BioGRID) [PMID 26496610]; RNF213 (IntAct/BioGRID) [PMID 30833792]; RPS6KA2 (BioGRID) [PMID 31678930]; RPS6KA3 (BioGRID) [PMID 31678930]; SCYL2 (IntAct/BioGRID) [PMID 26496610]; SEC13 (IntAct/BioGRID) [PMID 26496610]; SEC16A (IntAct/BioGRID) [PMID 26496610]; SEC23A (IntAct/BioGRID) [PMID 26496610]; SEC24A (IntAct/BioGRID) [PMID 26496610]; SEC24B (IntAct/BioGRID) [PMID 26496610]; SEC24C (IntAct/BioGRID) [PMID 26496610]; SH3KBP1 (BioGRID) [PMID 19531213]; SLX4 (BioGRID) [PMID 37071664]; SMAP2 (IntAct/BioGRID) [PMID 26496610]; SNX9 (IntAct/BioGRID) [PMID 26496610, 37219487]; SPICE1 (IntAct/BioGRID) [PMID 26638075]; STAMBP (IntAct/BioGRID) [PMID 26496610, 28514442, 33961781]; STAMBPL1 (IntAct/BioGRID) [PMID 26496610, 28514442, 33961781]; STK38L (IntAct) [PMID 30108113]; STON2 (IntAct/BioGRID) [PMID 26496610].
GTSE1 interacts with STT3B (IntAct) [PMID 35384245]; SYNJ1 (IntAct/BioGRID) [PMID 26496610]; SYNRG (IntAct/BioGRID) [PMID 26496610]; THOC1 (IntAct/BioGRID) [PMID 26496610]; TIPARP (BioGRID) [PMID 35439318]; TMEM74 (BioGRID) [PMID 33961781]; TNFRSF1B (BioGRID) [PMID 33961781]; TNK1 (IntAct/BioGRID) [PMID 26496610]; TNK2 (IntAct/BioGRID) [PMID 26496610]; TNRC6A (IntAct/BioGRID) [PMID 26496610]; TNRC6B (IntAct/BioGRID) [PMID 26496610]; TOP3B (BioGRID) [PMID 35748872]; TRIM36 (BioGRID) [PMID 34079125]; TRIM37 (BioGRID) [PMID 32908313]; TRNAU1AP (BioGRID) [PMID 34133714]; TUBA1A (BioGRID) [PMID 34079125]; TUBA4A (BioGRID) [PMID 34079125]; TUBG1 (IntAct) [PMID 20577264]; TULP3 (BioGRID) [PMID 33187986]; TYRO3 (BioGRID) [PMID 35384245]; USO1 (IntAct/BioGRID) [PMID 26496610]; USP11 (IntAct/BioGRID) [PMID 19615732]; VTI1B (IntAct/BioGRID) [PMID 26496610]; WASHC2A (IntAct/BioGRID) [PMID 26496610]; WDR83 (BioGRID) [PMID 34133714].
GTSE1 interacts with WEE2-AS1 (BioGRID) [PMID 36168628]; WNK1 (IntAct/BioGRID) [PMID 26496610]; WTAP (BioGRID) [PMID 34133714]; XAGE3 (IntAct/BioGRID) [PMID 28514442, 33961781]; XPO1 (BioGRID) [PMID 26673895]; YWHAE (IntAct/BioGRID) [PMID 36931259]; YWHAG (IntAct/BioGRID) [PMID 36931259]; YWHAH (IntAct/BioGRID) [PMID 36931259]; YWHAQ (IntAct/BioGRID) [PMID 36931259]; ZNF106 (IntAct/BioGRID) [PMID 26496610].